# hsa-miR-3116

Organism: Homo sapiens
Source: Harmonizome dataset TargetScan Predicted Nonconserved microRNA Targets
Set type: microRNA
Association: target gene-microRNA associations predicted using nonconserved miRNA seed sequences
Measurement: association by computational motif search

Genes (618):
ZNF713, ARHGAP31, BHMT2, NHLRC1, KCTD12, KIF27, IL5, PRAMEF2, RNGTT, ING3, IQGAP3, NCOA3, CAPRIN2, HHLA2, DNAI2, PAN2, AHCTF1, TAGAP, EMX1, SAA2, NRL, PRAMEF19, PRAMEF14, KLC4, CLTCL1,
SOCS4, LOC391003, C4orf33, SLC25A15, C1QTNF8, PEX2, ZNF582, ZNF382, KDM1B, DDX53, NOL11, METTL13, DARS2, ACTRT3, SHLD2, KCNQ5, ZNF416, PRAMEF1, MEOX2, PALS2, TMTC3, LOC400736, CREBBP, MRM2, PHKG2,
C22orf46P, MAP7, STPG4, PTPN20, KNG1, INTS6L, TEPSIN, TTR, KDM4A, VPS4A, PRR5L, ACTMAP, THEM4, RUFY3, TMCO6, RASSF2, BTN2A1, BTN2A2, GCOM1, LINC03040, NOX3, HEBP1, POLR2M, SNX10, CPA1,
STRA6, CAPN3, CNNM3, FAM151A, SUV39H1, PLPBP, EPHX2, ATP5MJ, CRIP1, HMOX1, PRSS53, SURF6, BTN3A2, ZNF510, PIRT, LYPD8, SMIM24, IMPDH1, TNS3, BZW1, TSPAN11, PRSS33, TRAIP, S100A16, MC1R,
RPGR, TLL1, BTN3A3, LRCH1, PNP, KCNE1, CAVIN2, KANSL1L, CAPZA1, C19orf38, NPC1L1, HES6, PIM3, GDAP1, SAE1, ZNF705D, RNF125, PADI6, MTCP1, CCR9, PANK2, ABTB3, ITGA5, ADAMTSL5, CBL,
GABRA3, KLHL22, ALDOB, CYP1A1, PPP3CB, RASGRF1, SESN2, HOXB1, CFAP74, SUGP2, ESPNL, REXO1, RAD50, FAM169A, GAK, GPT2, IFIT5, RBPJL, CAV2, FHIP2B, SLC10A3, SPOUT1, DEPDC5, SLC19A4P, RAMP3,
PRRG1, SIGLEC9, FBXO46, MAP3K13, ZNF705A, COL26A1, RAF1, EMILIN3, STK26, TMEM203, PVR, APBB1, NIT1, C1QTNF3, CCDC86, SHISA5, H2AZ2, ISLR, NRCAM, LOC253044, FRMPD4, PSORS1C2, PTK2B, PMF1-BGLAP, DPM2,
HPCAL1, SLC23A2, NCAPD3, CACNA1G, PPFIA1, SFTPC, ZNF764, IRF8, ARHGAP22, AFF3, CFH, HPCAL4, SHROOM2, CYP27C1, BTN1A1, WDR44, SCN1B, STMN4, KLRF1, CISH, PTPN18, NFYA, C15orf62, WAPL, PRKAB1,
EEIG2, LINC02902, BGLAP, OR2B3, POLR1B, ELAVL1, SEC14L2, ADPRHL1, STARD4, FUT1, MORN3, TNFSF10, P2RY6, FANCI, ACP7, TOR1AIP2, LANCL2, REEP6, MAP3K14, TRMT61A, TAS2R20, ERAL1, HAS3, ADAMTS15, IRAG1,
EAF1, APOC3, MRPL43, SLC6A12, BAIAP3, RFX7, C1QTNF2, PRKDC, ARID4A, ARRDC1, LGI3, MADD, EVL, ADGRG5, UBAC2, TBC1D28, ATF3, CIROZ, PCGF3, TCF21, GLYCTK, TCP10L, MZT1, SNRNP27, SLC2A11,
BTN3A1, NQO1, TRIM46, SLC26A5, KLF14, CYGB, ADAT2, NXPH4, BCL7B, ALKBH4, ARSD, CCDC69, MYO1E, DCUN1D1, RBM14, ABCA3, PTGER4, P4HB, EVPLL, MASP1, ARC, PTDSS2, NKX2-5, RBM41, TRIP12,
SPTLC3, IL1RN, TMEM201, FSTL5, RFWD3, SLC25A13, SNX27, FAM50A, LIG3, CYB561A3, HEATR5B, TMPRSS13, HUS1, PYCR1, CLDN19, ZFP30, CLN8, ATP10B, CAMKK2, ABT1, FAM186B, GOLM2, WNT4, MICALL1, AKNA,
FTH1, GPX7, IFI6, TRARG1, LBX2, CALN1, RBL2, TCF20, ODR4, CHIT1, FERMT3, ILDR2, NR5A1, TCAF2, RNF170, FANCA, ZDHHC22, DUSP3, CREB3L2, EFCAB14, TAT, MEA1, CDH13, B3GNT7, MGAT5B,
CLIP1, AGRN, RTCA, RAD52, MC2R, PAFAH1B2, ZER1, KMT5A, HABP4, FOXD1, TIMCC, DHRSX, SNHG28, CTDSP2, CUX2, EYA4, GALNT10, AARS2, DNAJB2, ABCC1, PRCD, MIDN, ANO4, RITA1, LSM11,
BLOC1S2, PMFBP1, DNAJC3, POMT2, DIP2B, AHRR, FAM131B, SON, ACACA, RASA3, PARD3B, CACNA1E, DCC, POLH, LINC01587, VSNL1, ERBB2, AZI2, SYNPO2L, ZC3H18, KCNJ10, ADAM8, RNF20, OPRK1, SACK1D,
MAP9, MEGF6, ZNF770, FBXO33, SEPTIN6, UBXN7, NLRC3, RSAD2, SLC22A3, TMX2, POFUT2, SLC46A3, TP53INP1, SYAP1, TIMD4, RABEP1, NKD1, PTBP1, SGPL1, CACNB3, DNM2, POGLUT1, PRKRIP1, ENAM, ATXN7L1,
TIFA, WIPF1, SRFBP1, PI4K2A, MYO18A, MOB3C, FPR3, SLF2, SYNJ2BP-COX16, LSM14A, SIGLEC1, COX16, PERP, PLAG1, SPATA31H1, TGFA, CDC25C, RANBP10, MRPL15, NFATC4, OGFOD2, ZNRF2, ALDH3B1, SPATA4, PTRH1,
WFDC6, ZBTB8B, ZNF691, DAPK3, GATAD1, PLAA, MXRA8, DCUN1D2, INKA2, PIMREG, GOLGA8A, PPP2R1B, ADRA2A, PBXIP1, SEMA7A, LAMC2, KPNA4, NAT9, MMP11, SLC34A2, SAMTOR, CLLU1, LCP1, ASCL4, LIX1,
DNAI4, FEZF2, COG2, CRYBB1, PPP2R5A, P2RY4, PM20D1, UEVLD, ZBED1, PSMD1, SSR2, BHLHE22, MAPK1IP1L, CPT1C, CEP112, HDGF, RGS1, EIF4EBP3, MARK4, ZNF266, DRAP1, RHBDL3, ANKHD1-EIF4EBP3, ATXN1, CLEC10A,
PLAGL1, HOPX, NRG4, RECQL5, PCDH18, PTCHD3, MPPED1, SIRAL2, TOX3, NOX4, ZNF816-ZNF321P, NDUFA11, RARS1, SOAT1, POU2AF1, BARX1, CHRAC1, SORBS3, TUBB, SYVN1, ZNF83, FAM219B, ZNF526, GINS1, OSCAR,
INSR, WFIKKN2, KIF7, ITGAL, PSMB11, KLF17, SNX3, DHRS9, SLC26A8, GUCA1A, ZFYVE27, ZNF346, FBXO3, GRM1, TMEM120A, KIF6, WDR37, PML, LVRN, EOLA1, SUSD2, GNL3, AKT3, RUNDC3A, FOXL1,
ADIPOR1, WIPI1, EIF2B3, DUSP8, CA4, WDR4, PRORP, CHRNA4, FAM111A, C8A, USP36, CEACAM8, DUXA, KCNIP2, CCDC186, PARP12, KIFC2, PLP1, CDH5, OSMR, KCNJ5-AS1, SPRING1, ACKR2, PRKAG3, STOML3,
GPATCH8, MYNN, GFOD1, UBTD2, SCARB2, TM9SF1, DUT, ITGAM, GAS7, ZNF44, EIF2AK1, COL19A1, ANK3, SH3TC2, ADAM12, NR2F6, PPP1R3D, PHF12, IST1, CPNE2, RRP8, LYPD6B, PSMB2, POMGNT1, LRIF1,
TRIM14, INTS11, CCBE1, ETV3L, GM2A, HTR5A, C2orf72, DNPEP, ZNF160, RUNX2, RNPEP, GMEB1, OTX2, EXTL1, DNAH12, RHBDL2, NSUN4, CCDC97, PHC1, CACNA1S, TMEM95, ITPK1, USP30, PRRX1, MFHAS1,
KLF6, GNL1, BPNT2, CCDC120, CD2BP2, PPT2, LCN10, PCDH10, SYNPO, EXPH5, ARK2N, SASH3, PLB1, ATP6V1F, XRN1, PRDM11, RASSF6, HCAR1

Link: http://www.targetscan.org/cgi-bin/targetscan/vert_70/targetscan.cgi?mirg=hsa-miR-3116
